Organism: Canis lupus familiaris
Source: Gene Ontology annotations
Aspect: biological process
Evidence codes: IBA biological aspect of ancestor; IEA electronic annotation

Genes annotated directly (1):
- VEGFA (vascular endothelial growth factor A): involved in, IEA; IBA

Genes annotated directly: involved in, IBA; IEA (4):
- VEGFB (vascular endothelial growth factor B)
- VEGFC (vascular endothelial growth factor C)
- PGF (placental growth factor)
- VEGFD (vascular endothelial growth factor D)

GO term: positive regulation of mast cell chemotaxis
Any process that increases the rate, frequency or extent of mast cell chemotaxis. Mast cell chemotaxis is the movement of a mast cell in response to an external stimulus.
Identifier: GO:0060754
Parent terms: is a positive regulation of leukocyte chemotaxis; is a regulation of mast cell chemotaxis
Regulates: positively regulates mast cell chemotaxis
